# PD086017

Organism: Homo sapiens
Source: Probes & Drugs

Targets (7):
- ADAM10 (ADAM metallopeptidase domain 10): biochemical pActivity 6.78
- ADAM17 (ADAM metallopeptidase domain 17): biochemical pActivity 9.09
- MMP13 (matrix metallopeptidase 13): biochemical pActivity 5.48
- MMP14 (matrix metallopeptidase 14): biochemical pActivity 5.95
- MMP2 (matrix metallopeptidase 2): biochemical pActivity 4.36
- MMP7 (matrix metallopeptidase 7): biochemical pActivity 5.42
- MMP9 (matrix metallopeptidase 9): biochemical pActivity 4.05
